Structure: muscle cell of A1-7 ventral oblique muscle 1
Species: Drosophila melanogaster
Database: Alliance of Genome Resources curated wild-type expression
Description: Any muscle cell (FBbt:00005074) that is part of some A1-7 ventral oblique muscle 1 (FBbt:00058444).
Identifier: FBbt:00000617
Synonyms: A1-7 veo1 cell; A1-7 VO1 cell
Parent terms: is a A1-7 ventral oblique muscle cell; is a muscle cell of ventral oblique muscle 1; part of A1-7 ventral oblique muscle 1
Child terms with annotated genes: muscle cell of abdominal 2 ventral oblique muscle 1 (1); muscle cell of abdominal 7 ventral oblique muscle 1 (1)

Genes expressed here (1):
- caps (capricious): (embryonic stage, RNA in situ) PMID:9641918; (embryonic stage, in situ reporter) PMID:9641918

Further genes annotated to more specific terms (1):
- mtSSB (mitochondrial single stranded DNA-binding protein)
